Organism: Homo sapiens
Source: miEAA, GO Annotations indirect mature

microRNAs (7):
- hsa-miR-19a-3p
- hsa-let-7c-5p
- hsa-miR-34a-5p
- hsa-miR-503-3p
- hsa-miR-98-5p
- hsa-miR-106a-5p
- hsa-miR-194-5p

microRNA set: regulation of response to wounding (GO:1903034)
